PSMB4
Homo sapiens, miEAA, NPInter mature

microRNAs (40):
hsa-miR-1179 hsa-miR-1207-3p hsa-miR-1224-3p hsa-miR-1229-3p hsa-miR-1275 hsa-miR-1305 hsa-miR-138-2-3p hsa-miR-1827 hsa-miR-2117 hsa-miR-25-3p hsa-miR-26b-3p hsa-miR-299-3p hsa-miR-3130-3p hsa-miR-3162-5p hsa-miR-3166 hsa-miR-3179 hsa-miR-3192-5p hsa-miR-365a-3p hsa-miR-4265 hsa-miR-4273 hsa-miR-4296 hsa-miR-4322 hsa-miR-4329 hsa-miR-488-3p hsa-miR-501-3p
hsa-miR-502-3p hsa-miR-515-3p hsa-miR-517-5p hsa-miR-518c-3p hsa-miR-519e-3p hsa-miR-542-3p hsa-miR-573 hsa-miR-593-3p hsa-miR-625-3p hsa-miR-642a-5p hsa-miR-647 hsa-miR-659-3p hsa-miR-767-3p hsa-miR-892b hsa-miR-96-3p
